Organism: Canis lupus familiaris
Source: Gene Ontology annotations
Aspect: molecular function
Evidence codes: IBA biological aspect of ancestor; IEA electronic annotation

Genes annotated directly (1):
- SAMHD1 (SAM and HD domain containing deoxynucleoside triphosphate triphosphohydrolase 1): enables, IBA; IEA

GO term: dGTPase activity
Catalysis of the reaction: dGTP + H2O = 2'-deoxyguanosine + 2 H+ + triphosphate.
Identifier: GO:0008832
Synonyms: deoxyguanosinetriphosphate triphosphohydrolase activity
Parent terms: is a triphosphoric monoester hydrolase activity
